Organism: Homo sapiens
Source: Gene Ontology annotations
Aspect: biological process
Evidence codes: IBA biological aspect of ancestor; IC inferred by curator; IDA direct assay; IEA electronic annotation; IGI genetic interaction; IMP mutant phenotype; ISS sequence or structural similarity

Genes annotated directly (21):
- TMC6 (transmembrane channel like 6): involved in, IDA PMID:18158319
- MCOLN1 (mucolipin TRP cation channel 1): involved in, IMP PMID:25130899
- SLC39A7 (solute carrier family 39 member 7): involved in, IMP PMID:29980658; IBA
- TMEM163 (transmembrane protein 163): involved in, IGI with MCOLN1 PMID:25130899
- SLC39A4 (solute carrier family 39 member 4): involved in, ISS; IEA
- SLC39A14 (solute carrier family 39 member 14): involved in, IDA PMID:15642354; IDA PMID:21917916; IEA
- SLC30A5 (solute carrier family 30 member 5): involved in, IDA PMID:11937503; IEA; IBA
- MT3 (metallothionein 3): involved in, ISS; IBA; IEA
- TMC8 (transmembrane channel like 8): involved in, IDA (occurs in keratinocyte) PMID:18158319; IMP PMID:18158319
- SLC39A9 (solute carrier family 39 member 9): involved in, IDA PMID:19420709; IDA PMID:23505453
- ATP13A2 (ATPase cation transporting 13A2): involved in, IMP PMID:24334770; IMP (occurs in neuron) PMID:24603074; IEA
- SLC39A8 (solute carrier family 39 member 8): involved in, IDA PMID:19401385; IEA
- SLC39A6 (solute carrier family 39 member 6): involved in, IDA PMID:15642354
- SLC30A7 (solute carrier family 30 member 7): involved in, IEA; IBA
- SLC30A10 (solute carrier family 30 member 10): involved in, IDA PMID:22427991; IDA PMID:26728129; IBA
- SLC30A8 (solute carrier family 30 member 8): involved in, ISS; IEA
- SLC30A9 (solute carrier family 30 member 9): involved in, IMP PMID:28334855; IBA
- SLC30A1 (solute carrier family 30 member 1): involved in, IDA PMID:18158319; ISS; IBA; IEA
- SLC1A1 (solute carrier family 1 member 1): involved in, IEA
- SLC39A13 (solute carrier family 39 member 13): involved in, IDA PMID:21917916; IBA; IEA; ISS PMID:18985159
- SLC30A2 (solute carrier family 30 member 2): involved in, IC PMID:19496757

Genes annotated directly: involved in, IBA (13):
- MT1A (metallothionein 1A)
- MT1B (metallothionein 1B)
- MT1DP (metallothionein 1D, pseudogene)
- MT1E (metallothionein 1E)
- MT1F (metallothionein 1F)
- MT1G (metallothionein 1G)
- MT1H (metallothionein 1H)
- MT1HL1 (metallothionein 1H like 1)
- MT1L (metallothionein 1L (pseudogene))
- MT1M (metallothionein 1M)
- MT1X (metallothionein 1X)
- MT2A (metallothionein 2A)
- MT4 (metallothionein 4)

Shown not to apply (1):
- SLC30A10 : involved in, IDA PMID:25319704; IMP PMID:27226609

GO term: intracellular zinc ion homeostasis
A homeostatic process involved in the maintenance of a steady state level of zinc ions within a cell.
Identifier: GO:0006882
Synonyms: cellular zinc ion homeostasis
Parent terms: is a intracellular monoatomic cation homeostasis; is a inorganic ion homeostasis
